# GO0030672 synaptic vesicle membrane

Organism: Homo sapiens
Source: miEAA, miRWalk GO mature

microRNAs (38):
hsa-miR-15b-5p, hsa-miR-877-3p, hsa-miR-34a-5p, hsa-miR-148b-3p, hsa-miR-142-3p, hsa-miR-185-5p, hsa-miR-192-5p, hsa-miR-30c-5p, hsa-miR-335-5p, hsa-miR-148a-3p, hsa-let-7e-5p, hsa-miR-215-5p, hsa-miR-106a-5p, hsa-miR-7-5p, hsa-let-7a-5p, hsa-let-7b-3p, hsa-miR-130b-3p, hsa-miR-222-3p, hsa-miR-328-3p, hsa-miR-196a-5p, hsa-miR-93-5p, hsa-let-7b-5p, hsa-miR-106b-5p, hsa-miR-92a-3p, hsa-miR-1301-3p,
hsa-miR-16-5p, hsa-miR-146a-5p, hsa-miR-25-3p, hsa-miR-26b-5p, hsa-miR-125b-2-3p, hsa-miR-10b-5p, hsa-miR-181b-5p, hsa-miR-1-3p, hsa-miR-193b-3p, hsa-miR-1229-3p, hsa-miR-877-5p, hsa-miR-100-5p, hsa-miR-19b-3p
